Organism: Saccharomyces cerevisiae
Source: YeastEnrichr library GO Biological Process 2018
Set type: genes annotated to a Gene Ontology biological process

Genes (63):
- ADA2 (chromatin-binding transcription regulator ADA2)
- ASF1 (nucleosome assembly factor ASF1)
- BRE1 (E3 ubiquitin-protein ligase BRE1)
- BRE2 (Bre2p)
- DIA2 (DNA-binding SCF ubiquitin ligase subunit DIA2)
- DLS1 (Dls1p)
- DOT1 (histone methyltransferase DOT1)
- DOT6 (Dot6p)
- ESC1 (Esc1p)
- FUN30 (DNA-dependent ATPase FUN30)
- GTR1 (Rag GTPase GTR1)
- HAT1 (histone acetyltransferase catalytic subunit HAT1)
- HAT2 (Hat2p)
- HIF1 (Hif1p)
- HST3 (NAD-dependent histone deacetylase HST3)
- HST4 (NAD-dependent histone deacetylase HST4)
- IES3 (Ies3p)
- IFH1 (Ifh1p)
- INO80 (chromatin-remodeling ATPase INO80)
- ISW2 (DNA translocase)
- ITC1 (Itc1p)
- MCM10 (Mcm10p)
- MCM3 (MCM DNA helicase complex subunit MCM3)
- MCM5 (MCM DNA helicase complex subunit MCM5)
- MCM7 (DNA replication licensing factor MCM7)
- MEC3 (Mec3p)
- MPS3 (Mps3p)
- MRC1 (chromatin-modulating protein MRC1)
- NPT1 (nicotinate phosphoribosyltransferase)
- NUP120 (Nup120p)
- NUP133 (Nup133p)
- NUP145 (nucleocytoplasmic transporter NUP145)
- NUP2 (nucleoporin NUP2)
- NUP84 (Nup84p)
- ORC2 (origin recognition complex subunit 2)
- PNC1 (nicotinamidase)
- POL30 (proliferating cell nuclear antigen)
- RAD6 (E2 ubiquitin-conjugating protein RAD6)
- RAP1 (DNA-binding transcription factor RAP1)
- RKR1 (ubiquitin-protein ligase RKR1)
- RNA1 (GTPase-activating protein RNA1)
- SAS2 (histone acetyltransferase)
- SAS3 (histone acetyltransferase)
- SAS4 (Sas4p)
- SAS5 (Sas5p)
- SCP160 (Scp160p)
- SCS2 (phosphatidylinositol-binding protein SCS2)
- SDC1 (Sdc1p)
- SET1 (histone methyltransferase SET1)
- SIR2 (NAD-dependent histone deacetylase SIR2)
- SIR3 (chromatin-silencing protein SIR3)
- SIR4 (chromatin-silencing protein SIR4)
- SPP1 (Spp1p)
- SPT10 (Spt10p)
- SPT21 (Spt21p)
- SUB2 (ATP-dependent RNA helicase SUB2)
- SWD1 (COMPASS subunit protein SWD1)
- SWD3 (Swd3p)
- UBP10 (ubiquitin-specific protease UBP10)
- YAF9 (YEATS domain-containing protein YAF9)
- YKU70 (ATP-dependent DNA helicase YKU70)
- YKU80 (ATP-dependent DNA helicase YKU80)
- YPL216W (uncharacterized protein)

Gene set: chromatin silencing at telomere (GO:0006348)
